# fatty-acyl-CoA synthase activity

Organism: Rattus norvegicus
Source: Gene Ontology annotations
Aspect: molecular function
Evidence codes: IBA biological aspect of ancestor; IDA direct assay; ISO sequence orthology

Catalysis of the reaction: acetyl-CoA + n malonyl-CoA + 2n NADH + 2n NADPH + 4n H+ = a long-chain acyl-CoA + n CoA + n CO2 + 2n NAD+ + 2n NADP+.

Genes annotated directly (5):
- Acsm2 (acyl-CoA synthetase medium-chain family member 2): enables, IBA
- Acsm3 (acyl-CoA synthetase medium-chain family member 3): enables, IBA
- Acsm4 (acyl-CoA synthetase medium-chain family member 4): enables, IDA PMID:12709059; IBA
- Acsm5 (acyl-CoA synthetase medium-chain family member 5): enables, IBA
- Slc27a3 (solute carrier family 27 member 3): enables, ISO

Identifier: GO:0004321
Synonyms: fatty acyl CoA synthase activity
Parent terms: is a acyltransferase activity, transferring groups other than amino-acyl groups
